activation of phospholipase A2 activity (GO:0032431)
Mus musculus, miEAA, GO Annotations indirect mature

microRNAs (2):
mmu-miR-33-5p mmu-miR-669g
